# EGR2 (early growth response 2)

Organism: Homo sapiens
Source: TransmiR v3, literature

Repressed microRNAs (1):
- hsa-mir-142: feedback loop; PMID 23602969
